Factor: MITF (melanocyte inducing transcription factor) (part 3 of 8)
Species: Homo sapiens
Database: GTRD 20.06
Method: at least one ChIP-seq meta-cluster of the factor in the promoter, -1000 to +100 bp from the transcription start site

Bound genes, continued:
ENSG00000228782, COTL1, ENSG00000228340, ENSG00000250692, TOM1L2, NCAPG2, HOXA13, ANKUB1, KCNA10, CCDC47, LINC01968, ARMH3, VLDLR-AS1, CNRIP1, ZNF10, ARSJ, ENSG00000260549, AGBL4, MYO5B, TP53INP2, AC093503.2, AL158151.3, AL035045.1, DMAP1, AC020743.2,
ENSG00000203761, MCTP1, CLIP2, ENSG00000237987, SLC25A23, PLEKHG1, USP2-AS1, CDKN2D, AC009063.3, CEP83-DT, NRBP2, ERCC8, AC084211.1, RGL2, LOC124902045, THOC2, LOC101929609, KCNH7, INTS7, NEUROG2, ANKRD17-DT, DNAJC17, ENSG00000258924, SECISBP2L, KLF2,
BMF, DNAI4, AL691515.2, FLYWCH1, CRYBB1, AL049539.1, THEM6, THUMPD2, TMEM147, SCGN, TAPBP, GMPPB, AC011840.3, ENSG00000271888, FGF14-IT1, ENSG00000232265, RNU5D-1, AP003068.3, LEMD1-DT, PEX12, LINC01549, ZNF597, AP001437.1, ENSG00000282682, ENSG00000119812,
SLC39A11, FTCDNL1, LINC02288, PRKG2, TMCC1, AC020659.2, ENSG00000262810, ENSG00000260874, ZNF416, SKIL, CACNA1G, CDC123, NDUFC2, ZPR1, COMMD1, ME3, AL157904.1, PAXIP1, VCF2, ENSG00000270255, ENSG00000273612, LINC01317, PRLR, ICAM3, MIR323A,
PECR, MAPT-IT1, SRGAP3, BX470209.2, MCFD2, C2CD5, USP44, AC087393.2, TNFRSF8, SLC35A4, CLIC3, LUC7L2, VASH1, ITIH3, AC068389.2, SLC38A2-AS1, ENSG00000227515, ATM, AC121338.1, CAND2, LINC02366, ACTN1-DT, Z99572.1, CIMIP6, SNHG32,
ENSG00000228065, YJU2, VPS50, NAA50P2, CCDC78, SNORD35B, PTK2, MRPL34, ADIRF, ENSG00000280359, SLC16A6, AC025370.1, RPS3A, MIR548AJ1, PIGT, LOC101928107, RN7SL869P, POFUT2, PTH2R, MRTFA, AL110115.1, CATSPERD, INPP5A, RPL23AP75, AC020905.1,
TEX9, MIR3622B, CDC45, ENSG00000279106, LINC03100, AC097724.1, ILRUN-AS1, CYBRD1, SNCB, LOC105369329, ORC6, ENSG00000229407, CD4, RAP1A, ENSG00000272693, MIR584, DIAPH2, ENSG00000278773, MTF1, LINC00847, ENSG00000259054, MIR4513, ENSG00000230555, PATJ, PRIM1,
OSGEPL1, DPPA4, MARS2, H1-10, RBM15B, AC061961.1, TRIM31, SLC27A2, KRT23, ADAMTS5, ENSG00000249253, PPARD, MAP2K1, MIR30A, DCUN1D1, HPDL, AC006483.2, TSEN54, UBXN4, FAR2, SERP1, IGFALS, BFSP1, TNFSF9, RPL24P8,
ZNF517, ENSG00000266950, PEMT, ENSG00000196605, MIR190B, ZNF628, TWF1, ARHGEF17, ZNF582, KLHL17, PPP1R36, RHOC, NME2, SAA1, HCCAT5, TMEM143, KBTBD6-DT, ZNF8, PRRC2C, LINC02762, SLC4A1AP, TRIM27, MIR4429, SIRT5, CEACAM3,
FAM135A-AS1, CLTCL1, ENSG00000229068, ADAMTS17, AC005828.5, PSMG2, NSL1, LINC01686, MIR5188, ANXA7, DAP-DT, KLHDC7A, ZBTB16, ENSG00000278957, DIRAS3, ZAR1L, SCG2, POFUT3, APPL1, TOP1MT, WWC3, ASB13, CATSPERE, RAB6B, HNRNPR,
ENSG00000235237, MIR601, AL160291.1, CSGALNACT1-AS1, PICART1, PUF60, LINC01128, HILPDA, PTENP1-AS, GOLGA7B, PI15, ANAPC5, PRMT1, UBA1, ARMC8, RN7SKP276, CXXC5, TKT, ENSG00000225392, MYO1D, MMS22L, GAMT, SNORC, LINC02243, DCAF16,
ENSG00000280351, CTPS1, CCL3L3, AC022784.3, NKG7, ENSG00000263050, SFT2D3, ENSG00000234775, CRYM, AIF1L, TPGS1, NME1, MIR648, SLC30A5, POGLUT1, NEK6, PCK2, AC012506.2, ARSK, WASHC2A, RN7SKP152, LEF1, PLEKHM3, TFDP2, ENSG00000283440,
LOC105377203, CD63, MAMSTR, SLC30A3, MPV17L, AC243585.2, ZNF222, AL355001.2, PSMC3IP, SMYD3, ENSG00000254779, ARID4A, NDUFB10, AC091820.2, TMEM177, DYRK3, ENSG00000280160, ENSG00000230955, ENSG00000261485, AC008608.2, PHF5A, CNOT3, LRRFIP1, CHMP7, NINJ1,
RNF135, MIR5189, AC063926.1, ARHGAP11A, ENSG00000259843, ORC3, EPB41L4B, ENSG00000257808, ARFGAP1, CCDC38, FAM227A, SNORA7B, EFL1, ZNF502, SIRAL1, INSR, FXYD6, ARHGEF19, EMSY-DT, PARP4, SELENOO, KMT5C, ANKRD33, AC099681.2, ENSG00000259059,
ENSG00000224415, RN7SL147P, CSK, ANG, ZNF692, ANGPTL8, AC016722.1, AL121796.1, TBC1D14, BEGAIN, MYO1B, ENSG00000275559, KCNJ3, WDR48, ANGPT1, SSTR5-AS1, STAMBP, ENSG00000203804, PBLD, ENSG00000241661, CHN1, AL136298.1, ENSG00000260837, FAM240A, ATPAF1,
ENPP3, CLCC1, GRINA, SEPTIN4-AS1, ENSG00000226160, RBM14, RBBP6, IFTAP, RNA5SP364, CYP3A43, ADAMTS19, DEUP1, GBF1, CPT1C, RNU6-481P, ENSG00000262587, NR2C2AP, AC117498.1, ZNF146, TENM4-AS1, AC009498.1, ENSG00000266718, ENSG00000242326, KLHDC10, TRIM52,
TBC1D10C, PSMB4, LINC01629, LINC01844, MFSD8, VPS13A, MIR641, NR0B1, HEY2-AS1, ENSG00000269547, PARP15, CORO2B, LINC01285, LASP1, SAPCD2, C20orf96, GOLGA8A, COP1P1, CDCA3, ZFAND6, CHD2, SV2B, USP36, TARDBP, GATB,
LOC100128362, ZNHIT6, ZFP90, DENND1C, PHF20L1, EFCAB6-DT, CDCA5, INIP, P4HB, NIT1, ENSG00000229999, DANCR, ENSG00000279992, AC091027.2, BROX, MRPL40, SPACA5, NDUFB4, GATA2, CENPQ, ATP2A2, MAGI1, ZNF77, DOK4, STAR,
NFYA, PWWP3A, SIN3B, ATG13, CCDC73, AL359962.1, NAB2, ENSG00000278410, ENSG00000278593, DUSP14, ANKRD13A, HBP1, NCK1, ARL8B, PKNOX2-DT, NIPBL, ENSG00000275294, SNORD1C, ADA, AL136439.1, AL137802.2, MIS12, AC119677.1, ENSG00000230634, MIR592,
FASTKD2, LINC00501, MOSPD2, ENSG00000244541, MIR516A2, RMND1, GLI1, CDH4-AS1, ENSG00000233860, HOXA1, SEC23B, ELP3, ENSG00000234350, BBX, LOC124906712, CBX3P2, FLYWCH2, ADARB1, RN7SL612P, C17orf47, ZDHHC17, ENSG00000278334, RPP38, TICAM1, CYB5R4,
WDFY2, IPO8, IQANK1, FBXL5, CSNK1D, LUZP1, NOTCH2NLA, ENSG00000253823, MAP3K12, CNEP1R1, PLBD1, NFKBID, MRPL50, SYT17, DRC1, ENSG00000258728, LINC01777, SLC30A6-DT, C1orf216, PNPO, SNPH, TTF1, ENSG00000220730, ATP6V0E1P4, STX1A,
ACYP1, KIF7, F7, CASC11, STMP1, TCF19, RBL2, SLC16A14, IL10RB, C1orf50, PPP1R13B-DT, FOXP1, ABL2, ENSG00000219797, LINC01928, LINC02691, WDR45, TEAD2, KCNIP2, HDAC5, BCAP29, UNC93B6, RPLP2, ERN1, CDC42,
COPS4, NEK4, CCDC191, HSPA12A, AL731577.1, ENSG00000232412, TNFRSF10B, AC127496.3, AP001189.5, LOC105371430, RENBP, PCCA, NID1, LCOR, AQP5-AS1, SLC22A20P, ZNF541, MARCHF5, UAP1, ENSG00000250222, BCCIP, BHLHE23, TRIM32, ANKRD11-AS2, ABHD6,
ACP7, ARHGAP32, SMARCB1, ENSG00000264031, SNTB1, MACO1, CST9, VMA12, SRRM2-AS1, ADAMTS9, DHX32, TAB2, TTC39A, AP000302.1, PHLDA1, SLC6A1, LINC01978, ENSG00000174840, MDM2, ENSG00000236519, ARL4D, TUBE1, CLU, DSTYK, ALPL,
BTBD7, SSBP2, HOXC5, AC007993.2, SLC8A3, AJM1, KCNN1, GSDME, LRRIQ1, ENSG00000258704, DNASE1, PMS2CL, BOC, THBS1, LINC00879, TAGLN, AL139161.1, AC018495.1, LINC01191, TRMT6, CEBPZOS, AC008121.2, AP002761.4, ENSG00000226962, AC116021.1,
OLFM3, LRRC27, ENSG00000278324, TRIM29, LRRC8A, NKD2, RNA5SP432, HBG2, ZNF606-AS1, ZNF460, CLEC3B, TCEAL5, KLRC3, BOD1, SACM1L, SASS6, CPEB2-DT, CLASP1, MIDEAS, SHBG, FAM167A-AS1, DPCD, KBTBD6, RPSAP31, ZBTB42,
SH3TC2, ZNF786, OR1L8, OGDHL, TMEM254, ANKRD28, MLX, RBM18, LINC02321, BICDL1, ENSG00000267001, CXCL6, PPP1R13B, MIA2-AS1, SLC25A25, MIR5689HG, ENSG00000198454, DIPK1A, FDXACB1, UBASH3B, TMEM59L, ZSCAN21, AC055717.2, ACAP1, CYB5R3,
PTPN21, PYCR3, FAM227B, PRKD3, ENSG00000230910, ENSG00000248846, ENSG00000258503, MTCO1P42, AC008799.2, DAB1, NEK2, ZDHHC19, DNTTIP1, MC4R, CSE1L-DT, ENSG00000256725, LINC01944, UNC50, GNPNAT1, TMEM218, PPP1R8, USP27X, PTPA, LINC02623, C3orf62,
ENSG00000064489, ARMCX5, MPPE1, MRGBP, AC005779.1, MGST3, TRIM6, STON1-GTF2A1L, LCE1C, MMP8, SCYL1, ENSG00000225779, AL157387.1, FKBPL, RPL35AP26, SNORA17B, TMEM8B, AKR1E2, CHP1, FCMR, BLOC1S5, APOL3, MT-TP, PIGO-AS1, AC007950.1,
LOC101928093, TIALD, L2HGDH, CHMP2B, LOC124905040, NPVF, STARD5, RANBP17, RNF144A, APPBP2, MRTO4, SCAPER, SLC12A5, ENSG00000237336, AC008738.2, ENSG00000196390, ENSG00000224365, TEC, FAM86JP, AC037450.1, SPATA7, CCDST, XAF1, ENSG00000228327, CHMP4A,
ENSG00000236542, ENSG00000227758, WDR6, RPS27P30, LINC01963, LINC01625, CTTNBP2NL, ENSG00000227799, EFCAB6, MEA1, LINC02875, MED16, AKT1S1, MED25, ZNF629, ENSG00000203709, ENSG00000146147, CHST12, RAPGEFL1, SP3, TRAK2, NDUFA7, SLC6A3, TOR3A, ENSG00000275468,
NBPF25P, TBKBP1, ENSG00000214549, TEX14BP, RPS6KA1, TTC33, LINC01864, RRN3P4, GPRC5B, GORASP1, TUT4, ZNF423, MAN2A2, SOWAHC, ZCCHC18, DMAC2, PEBP4, ELF1, AC104662.2, AL606970.2, SGSM2, PGAM5, MIA2, IL1R1, PGRMC1,
DNAH9, BTG3-AS1, RNU7-179P, TGOLN2, LOC102723324, ZDHHC4, UGT1A1, ENSG00000254780, CPEB3, VMA21, RPL8, SPTLC1, COX7A1, CENPT, ENSG00000233717, HFE, AC121338.2, PASK, LINC02851, UBE2I, HSPB3, RIOK2, WDR75, ENSG00000276385, FLRT2-AS1,
GOT2, CEP104, NOX3, DDX51, FBXW7, CLUH, RNH1, CSTF2, ENSG00000186493, TTC39C, AC016586.1, FAM110A, AC005899.3, AL138966.2, PURA, MYO18B, RNU6-1276P, ENSG00000260082, AXL, AC005845.1, AC072062.1, ANXA2, BMP4, MIR181D, CDK5RAP3,
AC024619.1, LARP4B, AC005920.3, RASD2, CTSF, CTLA4, ABLIM3, COMT, SMPD3, EMC9, MIR758, HIF1AN, ENSG00000237451, CKAP2L, ONECUT3, ACP3, SLC8B1, WEE2-AS1, ENSG00000249955, LAGE3, EIF4A3, TAL1, KIAA1614, AGAP5, NRAS,
ENSG00000283266, AC007405.2, MSTO1, ZC2HC1A, NELL1, SERPINE2, PPP4R3A, FAM21EP, LINC00852, ENSG00000228933, AC010974.1, NTRK1, MIR5093, VAC14-AS1, VAMP2, BAG5, RNF38, LINC01180, ENSG00000281039, CRPP1, TMEM263, TUBG1, ENSG00000231916, SETD5, TAF15,
ENSG00000223485, MIR4715, AP3M2, PTTG2, MOSPD3, PABPC4-AS1, ENSG00000268163, FAM225B, DDX21, CLTC, DRD3, FRG1-DT, LINC02908, CCSER2, SFPQ, AC025031.4, TACC1, POLR1HASP, CABP7, EHD1, RBBP7, AC025244.1, MR1, AL359233.1, RNA5SP481,
AC124067.1, AGPS, SOX8, ALX1, CC2D2B, STK36, KRT18, AC011445.2, RN7SL498P, RNU6-564P, Z99943.1, CCN3, FAM221A, ENSG00000280958, CYP17A1-AS1, FMOD, SYNE4, ENSG00000267609, ATXN1, RPL13A, GALNTL6, CLPTM1, TPK1, HPS4, MIR4294,
ARVCF, STAG1, CRTAC1, HEATR1, ENPP2, MFN2, CYLD-AS1, ASIC1, FAM111B, ENSG00000255439, SELENOW, STK40, RPL37AP4, LMTK1, SOCS5P4, HYCC2, FAM229B, ZNF565, AL360268.1, AL136301.1, NOL11, LIMCH1, ENSG00000270593, MROH6, FAM3D-AS1,
ENSG00000257954, RADX, ZNF123P, RPL27AP8, SLC4A9, ENSG00000228146, RALGDS, MSH6, HDAC3, MIR3665, MIR26A2, ABLIM1, AC012313.7, RGS14, ST20-MTHFS, SLC44A1, AL138831.1, JARID2, ANKRD2, ZNF417, B2M, ZNF100, AC020891.3, ENSG00000274798, LINC00654,
KIF12, PNMT, AC005906.2, RND2, ZNF211, SEPTIN7P13, LENEP, SYNM, CTNND1, AL365295.1, ENSG00000267778, AL645608.7, GTF2IP12, NREPP1, CHAMP1, NDUFA5, ENSG00000270024, TIMM23, DERL2, AC097372.1, PAIP1P1, WBP2NL, ALOX15P2, CDC42EP2, IAH1,
NIPAL3, COMMD8, DDX50, TENM4, LRIF1, MIR3124, MIR550A2, AC016027.1, PSPH, GJA3, CHST9, DAB2, UTRN, LOC102724323, TRIM51, AL590705.1, TMEM198, ENSG00000269590, CNGA4, PPIAP63, HYOU1, CCL18, AC009133.2, STARD3NL, CHCHD1,
CDK2AP2, STAU2, NTNG1, DCXR, ENSG00000205622, TMEM200C, SNORD114-28, SRSF10, PDK3, TMEM129, UBE2F, ERAL1, RNU6-295P, CYP2AB1P, TMEM209, TNFRSF19, DDC, DUX4L34, LOC105369187, MRPL4, WDR11-DT, MXRA7, ENSG00000249741, LOC101927793, EBPL,
AC008280.3, POP5, TTC28-AS1, ENSG00000241990, TNFRSF14, CRYBG3, MTND6P25, METTL26, MIATNB, MIR181C, SNORD42A, NKX2-5, TMOD2, SUMF2, FAM124B, EFNB1, AL590483.2, ENSG00000268660, PACS1, AP4M1, IGKV6D-41, CLN8, SIRT4, RNU6-1007P, FBH1,
BCAM, ENSG00000230690, AC233992.3, STAG3, MYO1H, GNA15-DT, SCYL2, RNU1-76P, TRIM39, GJC3, MAML3, TMEM94, INTS15, CCND2, RBM7, EEF2KMT, AC092134.1, AC015845.2, MYO3B-AS1, CCNI, ZNF791, RNU7-1, TMEM64, AC073367.1, MAPK1IP1L,
RTKN2, ENSG00000235497, PRPS2, NHP2, AC098614.1, FCRL2, DNAJB9, LHX9, NOPCHAP1, MIR4710, MCCC2, ZMIZ2, CDK15, ZFAND3-DT, ENSG00000224465, PREPL, MBNL3, CS, SCAND1, AC011462.2, AC064874.1, ENSG00000258754, DPM2, FHL1, PNMA3,
SUB1, RNA5SP492, GALNT15, ATP5MG, CEP135, CDKL5, INPP4B, ANAPC15, RN7SL362P, RCL1, ANKRD7, AC009948.2, Z83839.2, CLDN5, CYP39A1, PLAC9P1, FSD1, C12orf76, PROCA1, C19orf18, AC009271.1, BAHD1, IL11RA, C3orf52, ZRANB2,
SIRPG-AS1, ARRDC4, GATA3, KLKP1, VRK2, CTDP1, ENG, SH2D3A, ENSG00000227438, ENSG00000215067, ENSG00000272068, NSDHL, TMEM79, WHSC1L2P, AL356489.1, BPGM, POU2F1, ENSG00000249740, CRISPLD1, RNF130, MIR4470, MUS81, SUGCT, ENSG00000274760, CSNK2A2,
ENSG00000278922, GPC3, SH3BGRL, ENSG00000237236, ENSG00000263934, TTF2, INTS9, LAP3, ZNF800, CFAP92, STAG3L3, SRGAP2C, EPHB1, ZFR, SMARCD1, AC117386.2, MED14, FZD4, DUSP13B, SNHG33, ZNF160, LOC107985535, ARMC7, ENSG00000270607, DNA2,
CCKBR, RPS19, GTF2F2, ZNF804B, MAML1, GFER, TRMU, METTL8, UBE3A, FAM3A, NSUN5, SATB2, ARID3B, CHCHD5, BTN2A2, PIANP, TSPAN32, PKLR, ENSG00000231529, COASY, GGH, ENSG00000241456, ZNF277, AC091979.1, ZNF70,
ITPR2, SYCN, FRG2IP, UBE2G1, ENSG00000228430, AC139149.1, SGO2, ENSG00000250644, TMEM208, GRB2, SNORD48, AC040914.1, CCDC91, RNU6-982P, ABCB10P4, MT-TC, NDUFS2, TMEM26, ENSG00000244009, CHI3L1, TIMM17A, ASAP3, PRKN, CHAF1A, ITPRIP,
RNF146, PPP2R2A, NOP2, RP9P, C19orf47, PACSIN3, GIMAP8, ATP5F1B, SIRAL2, ENSG00000251445, TMEM223, ENSG00000268230, ARHGAP27, AC013356.2, NDST4, WDR27, FBXO8, ENSG00000231397, ENSG00000279071, INTS10, LOC124905171, EFNA1, NUP42, AC087752.3, ARMH2,
TRAJ19, ENSG00000228404, ENSG00000224361, TNRC18, CATSPERQ, AP4S1, CFAP73, DMRT2, MTMR8, MARCHF1, C9, LOC124900421, HSDL2, ENSG00000250030, ARSL, GTF2H4, GEN1, POLR1H, LINC02266, SGIP1, ENSG00000233008, CTNS, ZFP91, PPP1R12A-AS1, MAP2,
AIFM2, LOC732229, AC011518.1, RNY1P14, LIAT1, COPS5, CDC14A, MIR3074, GPR12, NOP58, ENSG00000274154, AC040169.3, UQCRC2, FNBP4, DYNC1I1, RPSAP64, FAM237B, TRIP12, MIR486-2, R3HCC1L, RNF170, DPM1, ETNK1-DT, ENSG00000280233, ACO2,
ENSG00000279299, SCHIP1, LINC02026, N4BP2L2, CCT8, CRY1, PAIP2, AC104083.1, CASP2, SIL1, GNAZ, RBAKDN, COL1A1, MAP3K7, MBD6, AP5S1, DLAT, ZNF646, KCNK9, ENSG00000225727, TRIM23, HHATL-AS1, ENSG00000225879, LYPD5, H4C16,
VNN1, HOXC8, ENSG00000269921, LDLR, INO80B, SLC24A1, MIR1302-3, PMS2P4, RPS12P18, ENSG00000237876, PDAP1, ENSG00000260156, LINC01909, CLPB, IMMP1L, GASK1A, GANC, ACVR2B, ARFIP1, LARGE1-AS1, MOV10L1, STAT2, AC004817.3, ZNF410, ENSG00000234784,
LINC00635, AP001267.2, ENSG00000242147, PPP1R16A, ASPSCR1, CTBP2, CNOT9, H3Y1, EIF2B2, RECQL4, ITGA2-AS1, CDS2, PPIEL, AC005291.2, SNORD15A, ZBTB25, U47924.3, ENSG00000225795, NOP14, ATP5MF, ENSG00000272710, AC103702.1, TRIP11, NAV2, LINC01053,
SSR4, SAP30-DT, ENSG00000256073, OVOL2, ENSG00000266865, FAM87A, DHPS, PMM1, SSH3, TMEM63C, ENSG00000250900, EPHB4, GAPDH, GALNT2, AC005520.5, MORC3, C14orf132, AL157400.1, ENSG00000223479, VRK1, TMEM63B, KDM7A-DT, AC126177.3, LOC100421202, RFWD3,
ZDHHC8BP, LINC02069, ARV1, AC137630.3, MYL6, AC087273.1, WDR73, ENSG00000250400, IGF2BP2-AS1, TBC1D8, ANK2, OR7C1, NPAS2, FGF2, SAMSN1, IFI35, RPS14, ENTREP3, ABCD4, STX16-NPEPL1, ENSG00000268751, H2AX, MRPL39, ENSG00000267154, WNK1,
MAGEA1, SNORD54, HPCAL4, AL353801.3, SNORD114-12, CLDN10-AS1, MYO5C, PTPRK, RNF144B, AARS1, GMPPA, YTHDC2, SACK1F, DDX3X, FANCI, ENSG00000259687, MYL12A, IPO4, SNAPC2, CTC1, ZSCAN22, LOXL3, ENSG00000272619, ALDH4A1, MFF-DT,
RDM1, SF3B5, PIR, AC025176.1, KRT8P20, RNU6ATAC, ACSL1, SNORA5C, HMCES, ZNF106, DFFB, CYC1, SYCP2L, TAF1A-AS1, MAP3K11, KU-MEL-3, GPBP1L1, PHYH, ENSG00000254979, WAS, VDR, MAP3K21, PRDM4, VCPIP1, ISCA1,
NNMT, TERC, RCOR1, ASF1B, TUBGCP5, MIR3935, ENSG00000273674, RPL19P13, ZFC3H1, ENSG00000223867, SLC2A13, MED12L, ENSG00000227262, FAM32A, ARL2-SNX15, CUL9, CATSPER2P1, C5AR1, ENSG00000279455, ABRAXAS1, ENSG00000283431, ING3, RNF167, EEF1G, LIMD1,
UBFD1, SAMD11, TMEM198B, MBD2, ENSG00000261514, NTAQ1, APMAP, DMKN, LRCH3, LMNB1-DT, LOC101926948, SPTB, CIRSR, DPP7, C1orf105, ADCY5, GTPBP8, SLC67A1, ENSG00000220412, NYAP1, AC009133.4, COL5A1, KIAA1191P1, ENSG00000226803, RASSF5,
NBR1, USP35, LINC03034, SPMIP1, LOC105369147, AC078828.1, ENSG00000228201, KRTAP5-7, RF02164, FNTA, AC096920.1, AC019254.2, RALBP1P1, ANKRD30B, CNOT10, SLC5A6, OSBPL9, ENSG00000206168, MTERF2, AC073957.1, ETFB, ANO1, RN7SL178P, SLC50A1, PALS1,
LINC00472, IQUB, MIR4727, MIER1, PNN, DENND4B, ENSG00000228917, TMEM97, USP25, ENSG00000255330, CDT1, ENSG00000258504, LINC01427, RBX1, RPL22L1, ABCC3, ALOX12, LINC02516, SRP14-DT, AC110048.2, AZGP1P2, ENKD1, SREBF2, MTX1, TLR5,
CGRRF1, ATL2, SNHG28, SSBP3, PIP4P2, TSPAN4, SUGT1-DT, LINC01356, XRN2, GDE1, SMIM2-AS1, NUDT11, STK26, NCOR1, AF107885.2, MIR4635, MID1IP1, LDHD, ENSG00000235513, MBNL1-AS1, SCYL3, ENSG00000252096, GADD45B, PABIR3, MAP3K3,
ENSG00000259788, ITIH1, THTPA, RUFY1, RNU4-47P, ENSG00000259424, AC140118.1, LRRC56, GPD2, ENSG00000279281, UFD1, UBL4A, TBL3, EZR, SNORD114-23, RN7SL774P, ENSG00000227540, ENSG00000268186, ATP23, CENPF, ATG4D, MIR4471, RAET1E, ARIH2, ALKBH7,
SPATA6L, ZNF319, BCL7A, HDLBP, SCGB3A2, ENSG00000230481, CD55, RN7SL620P, TEDC2, ZFAND2B, TMED7, ENSG00000254732, AC026471.3, ABCE1, NEMF, TAF6L, ENSG00000258957, NOTUM, SLC9C1, MYCBP2, ENSG00000280004, USP13, DIRAS2, PCMTD1, PEBP1,
SAXO1, MIEF1, LINC01816, ZNF180, EHBP1-AS1, ZNF28, ENSG00000260475, ENSG00000256790, PDXP, AC004839.2, MIR6821, GAB4, CENPP, EIF4A2, GALNT4, CMTM6, ENSG00000273129, RAB30, PLPPR4, SRRD, ZNF730, OBI1-AS1, PARVB, BRAF, ST6GAL1,
PDCD4, AC017100.1, ENSG00000225173, UQCRHL, LNPEP, NMRAL2P, PFKFB2, FDX1, IKZF3, NAA30, LINC00484, IGFBP2, EXOC4, OTUD1, AC027031.2, MED20, FUBP1, ENSG00000248101, PRPF31, TAC1, PALM, SLC38A9, SREBF1, AC105935.1, AC004832.4,
KCTD11, TBC1D9, ENSG00000267398, ATOSA, RNU6-984P, TRIM8, KANSL3, TEKTIP1, MTCL1, TRAJ47, PTPRF, TLN2, CFAP418, MPND, AC006141.1, C2CD4D, SPATA2, ACE, ENSG00000255073, RNPC3P1, TPRX1, ZNF594, AC084018.2, PLA2G6, NDUFS5,
ENSG00000229792, WDR4, LINC03143, ATP6V1B1, SPX, ENSG00000205424, MIR25, EBP, AC242426.2, RDH14, ENSG00000282995, ABCC12, IL1R2, SOCS1, ENSG00000236907, NSUN6, AC005726.3, SNAI3-AS1, SERPINB8, DNAH17, ENSG00000259712, ENSG00000242176, INSM2, RNU6-645P, ENSG00000233454,
ENSG00000259080, SKIC2, CCDC14, ENSG00000260455, URB1, EIF4E3, SMAP2, ENSG00000226900, KHDC4, GABRA2, ENSG00000280078, KCNAB3, PTPN3, LOC102723971, RPS23, PCDHGC3, USP42, FAM167A, VWA2, ANAPC10, MED10, POC1A, ENSG00000279957, PPIL3, SDHAP2,
REL-DT, ENSG00000228288, EIF2AK3, LINC02476, SLC35F2, ETV3, RBP1, SLC41A2, ENSG00000233010, MED29, ENSG00000272967, CHAF1B, FFAR2, RHOD, RD3, AC068724.1, ZDHHC1P1, YAP1-DT, ENSG00000234509, MITD1, ENSG00000236325, SNORA60, AC007787.1, ATF7IP, UQCRQ,
BLOC1S5-TXNDC5, SEC62, ENSG00000225098, SPART-AS1, PDYN-AS1, ATP1A3, TIE1, KCNH1, UNKL-AS1, ERVE-5, ZNF701, CD27-AS1, RPS15A, PLK2, EMP3, TEX55, EPCIP-AS1, GOLGA6L2, MCPH1, SCNN1B, AMIGO3, ENSG00000279719, NDST2, FBXO24, MIR2113HG,
NDUFA8, INAFM1, ENSG00000279198, ENSG00000259664, ENSG00000248503, FBXO22, SLC5A2, LINC02280, ZNF667, DHRS7, CHCT1, STX11, SLC2A3, TRPS1, DNAJA2, ZDHHC20P3, FDX2, RAD17, CHD8, EHD3, GTF2E1, SLC4A4, ENSG00000258810, SNX2P1, FHOD1,
MFNG, SNORA84, ENKUR, AL031674.1, TAF13, LINC01606, GABRB1, AL132655.2, PRDX5, NKPD1, COMTD1, FAABTP, ENSG00000230184, POLRMT, BCL9, MFSD11, MIR3659, BCL2, BNC2, SOCS5, GUCY2GP, ENSG00000280367, ENSG00000265342, STOM, ACAD11,
RHPN2, RNU6-224P, H2AC25, WIPI2, LOC101929566, RPS29, ENSG00000258529, CCDC102B, MYMK, PAX4, SNORA73B, RPL27P3, ENSG00000239323, ARF1, MIR33B, PLEKHN1, TRIM37, RNU6-1, AC002310.2, DNPH1, MZT2B, ENSG00000233626, LSM12, TTC39B, PRSS35,
SNHG29, MLC1, PDP2, AC098868.1, AFF1, BTF3, MIR4254, CASTOR1, MIR3934, LINC01694, ZNF627, LINC01471, RIOX1, WFDC10B, TMTC1, ENSG00000230140, AC007001.1, TYMS, PYGO1, AC005332.1, PPP1R18, SHB, FADS2, GSTP1, EME1,
VCPKMT, MTRR, SLC13A4, ENSG00000224416, AL450267.1, LINC02482, KDM3B, ENSG00000283257, RBM19, TPI1P2, UVSSA, TNNI2, ALG3, CLCN7, INO80B-WBP1, RNU6-1143P, ZSCAN26, AC087439.2, PPY, TRAF4, FAM13B, WASF1, EPB41L4A-DT, LRRC41, AL158152.2,
TMEM65, NIF3L1, ZNF341, ENSG00000254618, ENSG00000254692, ENSG00000272801, ISG20, ZFP42, DMXL1, TIGAR, ENSG00000225105, ENSG00000225742, POLDIP2, USP14, TRAFD1, TXN, BIRC3, TXNL4B, ENSG00000278952, LINC01775, PAOX, TJP2, PLEKHH2, CENPC, HOXC13,
IBA57, PAM16, ENSG00000265758, SUN3, ENSG00000258996, DIPK1C, RFT1, HSF1, PLEKHD1, RAB11FIP1, LINC02387, PSMC4, HPCAL1, ENSG00000235338, AC110769.1, ELAPOR1, MT-TT, MARCHF8, PBRM1, ENSG00000223813, ENSG00000224579, PQBP1, ENSG00000271482, GNL3, OR13Z1P,
PLPP2, SNORD34, FMO9P, AC106873.1, G6PC3, KIZ, SCLY, ADAM8, AC010761.1, PLA2G12B, RTL5, DRC9, BRWD1, ANKLE1, ATF5, AC007029.1, ENSG00000228957, ST3GAL2, TSEN2, AL157413.1, SLC25A43, ENSG00000232727, ENSG00000283679, PPP6C, HOXA2,
CT45A1, PKMYT1, LINC02981, USP27X-DT, UBE2J1, LILRB3, GFPT2, AL136181.1, EGOT, AC015712.1, MIR4634, ZC3H7B, LOC105376805, MIR7155, ENSG00000224086, RN7SKP193, ISOC2, ENSG00000239280, AC004263.1, SLC27A6, LNP1, CDRT4, TANK, SLC22A31, HOTAIR,
EMILIN1, MTSS2, FIZ1, PAK1, ZNF827, ENSG00000272205, ENSG00000204183, DCLK1, SDF2L1, UBR4, RAD54L, TERF1, ARHGAP21, SLC17A9, LINC02729, AP000757.2, S100A14, ENSG00000260992, ENSG00000228616, DNPEP, RECQL5, AGAP2-AS1, HMGXB4, RTKN, RNU4-18P,
ENSG00000186743, ENSG00000253695, ENSG00000274547, TRIM2, CROCCP3, LOC105378333, SSU72-AS1, ASIC4, HM13, JUNB, IL15, ELSPBP1, CHKB-CPT1B, ENSG00000246323, NTN3, KMT2E, ZNF321P, DNAH2, MARCHF2, SH3RF1, TEX12, AC110285.6, ZNF207, AL021707.8, ATRAID,
EDN2, OAZ2, PHKA1, ACOX2, ENSG00000272657, TMEM220, TAFA5, ENSG00000177337, RPL30P9, MRPL9, PRUNE2, UCHL3, OTP, ZNF114, LINC02381, ODAD4, KRT42P, ADORA1, BIK, FAM86B1, PRADX, AC026462.4, OR9L1P, CISD1, MRPS31,
CYB5D1, ADAMTS14, LATS2, MEGF10, TMEM234, HERC2P2, ATP8B3, SPTBN2, ENSG00000283224, PDCL, F10-AS1, ENSG00000234122, GYS1, AC099550.1, TBX19, IFT56, ZNF66, RALGAPA2, STIM2, TMEM68, S100A4, RAB3C, IFT140, TTC34, RBMS3-AS1,
AC053503.5, AC147067.2, SNORA50C, CEP164P1, SLC49A4, RFX2, LHX4, AL353732.1, CALHM2, H4C8, AL138686.1, RPL21P117, SLC16A12, YWHAG, ENSG00000275437, LOC105375523, ANKS3, ADGRA3, ZC3H7A, CD109-AS1, TMEM45A, KCNMB4, AC114812.2, HOXD11, UCA1,
EGILA, YWHAE, DCUN1D5, CNIH1, TOP3B, AL353052.1, ENSG00000260173, SMG1P3, LINC02175, LOC100129434, TRBV9, ACAT2, PLA2G4F, SAMD5, ENSG00000228817, STOML2, TSKU, MINDY2, CADPS2, AP000721.2, FPGT, JAK1, ARHGAP19, RHOF, GSPT1,
CBFA2T3, ATXN2L, SLC25A44, CST12P, ENSG00000223774, PLGRKT, LINC00901, ENSG00000258785, PDE6G, IL12A-AS1, RXYLT1, UBE2Q2, ENSG00000271784, NUP133, PSTK, PLAU, KANK2, TMEM51-AS1, RTN1, GLE1, SH3PXD2B, LEFTY3P, PGM3, GCSAML, PODNL1,
GUCD1, AL008718.2, MGAT5, ENSG00000231113, NRG3, LINC02891, LETMD1, CYP1D1P, AL109838.1, MEGF8, POC5, PALS2, ENSG00000244088, CHAC1, AHRR, LOC124900891, MED26, RN7SKP91, PLAC8, OSGEP, LTBP4, ALS2, AC073525.1, BBS10, PIWIL1,
PLPP1, ENSG00000258633, HNRNPD, AC104506.1, SIRT3, SH3GLB2, KEAP1, PRR14, ENSG00000275948, TRAC, LBP, LINC02608, H2AC9P, INTS2, LINC00898, NCOA1, PDZD7, OBSCN, WDFY3, KRT36, SNORD4A, NCEH1, LINC02980, CCT4, AL121892.1,
AC079949.1, NUP93, LOC645482, SEC14L1, HHATL, AC005625.1, ANKRD42, EEIG2, CATSPERZ, LINC02105, TRMT112, RUNDC1, CASP8, OTUB2, MIR378A, FH, SLU7, SLC2A5, LACTB2, HARS1, SLC41A3-AS1, SPATS2, TUBB8P11, IBTK, SELENOT,
SOX9-AS1, COL4A3, CKS2, MYG1, USP32, GLO1, SWT1, HNRNPC, PPIL2, TSPAN19, ENSG00000171714, MCM4, LOC124901861, TRIM55, ENSG00000270281, STK4, U7, COQ3, HSD17B12, HLA-F-AS1, RAB5C, RWDD2A, CCDC144NL, NRROS, IQCF4P,
ENSG00000267150, SERAC1, ROMO1, RHOQ, NIPAL1, MOB3B, ENSG00000274356, MAP4, SAP130, WDR18, RAD51AP2, EEF1D, TH2LCRR, TTLL6, PPP1R35, EFHC1, AC134043.2, TAF1C, PSMB8-AS1, AL162171.1, LINC02872, ENSG00000259560, RTN4RL2, PPP2R1B, TOMM5,
ENSG00000213642, NDUFA2, SLC52A2, ENSG00000211676, CIC, ENSG00000257839, ENSG00000279322, ZSWIM3, MTARC2, AC005920.1, AOX1, ENSG00000273184, CPSF1, AL354733.2, ZNF544, ENSG00000279184, FAM131B, TRIM67, ENSG00000205579, ZNF76, PGC, MRPL24, SAE1, DLX4, AP4E1,
OPN3, TTC4, JOSD2, EPM2AIP1, ENSG00000256646, ENSG00000276771, RPS2P37, PDLIM4, TRAJ17, POLDIP3, ARMCX2, PIK3IP1, FKBP1A, COX19, ENSG00000220583, LOC124906350, ENSG00000213149, ENSG00000267415, YIF1A, LINC00471, ENSG00000205100, B4GALT5, ENSG00000279067, ENSG00000256148, MACROH2A1,
AC073050.1, LDB2, MSRB1, ELP4, PLXNC1, KIAA0319L, AC087239.1, NLGN1, ZFYVE16, SNHG35, GOLT1B, ANKRD23, ENSG00000259467, RIN3, LOC105375638, ENSG00000283201, RHBDL1, SPACDR, ALDH1L1, CSE1L, ENSG00000236156, AC064799.2, FAM228A, PITPNM3, AL049796.1,
STIP1, AC079305.1, MKRN1, PAICS, SEMA3A, PYHIN1, BAZ1A-AS1, OS9, ENSG00000276828, HIST1H3C, AC007036.3, ERI2, ENSG00000181227, C3P1, MORN2, SPTAN1, JAZF1, RBM12B-DT, ATG2A, RN7SL521P, ZBTB10, CCDC30, AC022509.3, SLC26A7, APOL2,
BST1, AC009686.2, MIR3125, AC120498.10, ENSG00000230310, MIR7854, LYAR, RNF13, ENSG00000247699, CFAP263, DDIT4L-AS1, ENSG00000279362, ENC1, LDAF1, FLNB, IGFL4, MIR4482, HACD3, AC009560.1, WRAP53, MXD3, NMRK1, SLA, CDNF, RILPL2,
ENSG00000223935, LINC00862, ENSG00000273782, SHF, ENSG00000231232, BCAT1, ZFYVE1, GNPAT, ENSG00000225964, UPF3B, CPNE3, BMS1, COA5, TMEM17, APOL4, AKAP8L, MIR7974, CENATAC, MSANTD2-AS1, APEH, LPCAT3, LHX3, ENSG00000269403, ZPLD2P, RTN4R,
HES1, FAM91A1, CPEB2, IGSF3, ENSG00000239985, MIPEPP3, ZNF667-AS1, KIF3B, SCPPPQ1, OSTM1-AS1, ENSG00000273155, MST1R, PSTPIP2, TUBAP6, SEPHS1, ENSG00000254635, SLC2A1, ENSG00000226856, OGA, LOC124902769, AC103724.3, ENSG00000272556, AC022079.2, ERCC3, REL,
AIMP1, ENSG00000179460, PPP3CA-DT, POLD2, ENSG00000253882, ALKBH1, CETN2, PYURF, SWI5, THAP10, USP46, NDRG3, ENSG00000271741, BBS4, ERAS, CDK12, SRFBP1, CIMIP7, TNC, PPP1R12C, FAM86FP, CD79B, DYNLT3, TSLIG3B, RHBDD1,
RNU1-38P, AC023790.2, HDAC8, SLC4A2, ENSG00000232104, TMEM114, KLHL5, ICMT, DLGAP5, KIF13A, RDH10-AS1, IGFBP7, ENSG00000215812, ST7-AS1, AL732314.6, ZNF446, SERPINF1, ENSG00000253216, LPIN2, SNORA48, AC010542.2, SEMA4G, TTC28, ENSG00000253553, LOC124903398,
CELF4, VPS53, SNORA80B, LOC101927993, RPL23AP18, KRT15, SLC39A10, MDH1, DNAAF9, PHLDB1, PDE7A, ALOX12P2, ACBD3, ICAM4, AC011468.3, ZNF529, OTOP2, PSMD11, CDC20, SP1, MT-TA, ENSG00000234685, DTX4, KLHL8, ASIC3
